Organism: Homo sapiens
Source: miEAA, NPInter precursor

microRNAs (3):
- hsa-mir-216b
- hsa-mir-29c
- hsa-mir-32

microRNA set: NADK2
